Organism: Homo sapiens
Source: Human Phenotype Ontology gene annotations

Genes with this phenotype in their diseases (2):
- BGN (biglycan): X-linked spondyloepimetaphyseal dysplasia (OMIM:300106)
- FZD2 (frizzled class receptor 2): autosomal dominant omodysplasia (OMIM:164745, 1/2)

Phenotype: Anterior wedging of T11
An abnormality of the shape of the thoracic vertebra T11 such that it is wedge-shaped (narrow towards the front).
Identifier: HP:0004573
Synonyms: Anterior wedging of the 11th thoracic vertebra; Wedge-shaped 11th thoracic vertebra
Parent terms: is a Vertebral wedging
